Organism: Saccharomyces cerevisiae S288C
Source: Saccharomyces Genome Database phenotype annotations

Genes whose perturbation gives this phenotype (1):
- ATH1 (alpha,alpha-trehalase ATH1): null, classical genetics PMID:8647289

Phenotype: utilization of carbon source: absent (trehalose)
Parent terms: is a utilization of carbon source: absent
